Organism: Homo sapiens
Source: DIANA-TarBase v9

Targets supported by HITS-CLIP (666):
AAK1, AARS2, ABCA2, ABCC4, ABHD2, ABR, ACACA, ACADSB, ACVR2B, ADAMTS10, ADGRL4, AGAP1, AHCTF1, AKAP5, ALDH6A1, AMN1, ANK3, ANKHD1, ANKHD1-EIF4EBP3, ANKIB1, ANKRD12, ANKRD27, ANO10, ANXA11, APBA2,
APLNR, ARF1, ARGLU1, ARHGAP20, ARHGAP26, ARHGAP29, ARHGAP35, ARHGAP42, ARHGAP5, ARHGEF10L, ARHGEF4, ARID4A, ARIH1, ARK2N, ARNT2, ARPC5, ASAP2, ASCC3, ASNS, ATF2, ATF7IP, ATM, ATN1, ATP1A1, ATP1A2,
ATP2B4, ATP5F1D, ATP5PD, ATP6V1A, ATP6V1G1, ATP8A2, ATP9B, ATR, ATRNL1, ATRX, ATXN10, AUP1, AXIN2, BACE2, BHLHE22, BICRAL, BLTP1, BLTP2, BMP2K, BMPR2, BPTF, BRAP, BRD10, BRWD1, BTAF1,
BTBD7, C11orf96, C1QB, C1QL3, C4A, CA8, CACNA2D1, CACNB4, CADPS2, CALM1, CAPZB, CCNE2, CCNH, CCNL1, CD9, CDH5, CDIP1, CDKL2, CDKL3, CEBPZ, CENPC, CEP135, CEP170, CEP70, CEP97,
CFAP47, CFAP91, CHCHD7, CHD2, CHD7, CHD9, CHERP, CHKA, CHM, CHUK, CIT, CLASP2, CLCN3, CLEC16A, CLSTN1, CMIP, CNTNAP2, COG4, COG7, COL19A1, COL4A1, COL4A3, COPB2, COQ10B, CPEB3,
CPSF6, CPT1C, CREBRF, CSDE1, CSPP1, CSRNP2, CSRP2, CTIF, CTNNB1, CTNND1, CUL4B, DAAM1, DAAM2, DAPK1, DAPK3, DAZAP2, DCC, DCLK1, DDB1, DDN, DDX1, DDX17, DENND11, DERPC, DHCR24,
DHX30, DIXDC1, DLG1, DLG2, DMXL1, DSCAM, DST, DYNC1H1, DYNLL2, E4F1, ECI1, ECPAS, EFR3B, EFTUD2, EHF, EIF4A2, EIF4G1, EIF4G3, EIF5B, ENPP2, ENSG00000214265, ENSG00000249240, ENSG00000255639, ENSG00000266086, ENSG00000273734,
ENSG00000276418, ENSG00000282278, ENSG00000283765, ENSG00000283782, ENSG00000284057, ENSG00000284969, ENSG00000285585, ENSG00000285635, ENSG00000285827, ENSG00000285953, ENSG00000288520, ENSG00000289027, ENSG00000289720, EPC2, EPHA6, ERAP1, ERC1, ERMP1, ERO1B, ETV6, EXOC1, EXT1, F11R, FAM120B, FAM168B,
FAM169A, FAM185A, FAM76A, FAT1, FBXO11, FBXO31, FBXO33, FBXW7, FERRY3, FGF9, FIP1L1, FLNC, FLRT3, FNDC3B, FOCAD, FOXK2, FSTL1, FZD3, FZD6, GABPA, GABRB1, GABRG2, GALNT17, GAMT, GAREM1,
GBF1, GDPD1, GFM1, GIGYF2, GIT1, GKAP1, GMEB2, GNAO1, GNL2, GNL3L, GOLGA4, GOLIM4, GON4L, GPCPD1, GPR146, GPR155, GPR22, GRIA1, GRIA2, GRM5, GSPT1, GTF3C4, H1-0, H2AX, H3C1,
H3C2, H3C7, HEATR6, HELZ, HERC1, HIVEP2, HLF, HLTF, HMGA1, HMGB3, HNRNPA1L2, HNRNPDL, HSP90AB1, HSPA4L, HUWE1, IAH1, ICA1, IGFBP7, IL18R1, ING1, INPPL1, INTS1, IPCEF1, IPO13, IQGAP1,
IREB2, ISLR, ITCH, JAK1, JHY, KBTBD8, KCND2, KCNJ10, KCNJ6, KCNN3, KCNQ3, KCNV1, KDM2B, KIAA0513, KIDINS220, KIF3B, KIF5C, KL, KLF9, KPNA6, KRIT1, LATS1, LIMK2, LIN7A, LIX1L,
LMBRD1, LRRC49, LRRC58, LRRTM2, LYPD5, MACROH2A1, MAP2K2, MAP3K14, MAP4K5, MAP7D2, MAPK8, MAPRE2, MAPRE3, MARK1, MARK2, MATR3, MBNL2, MCM2, MED10, MED17, MEST, METAP2, METTL17, MEX3A, MIA2,
MICAL2, MINDY2, MIOS, MKLN1, MN1, MOCS1, MOGS, MOXD1, MRPS28, MTMR7, MTR, MTSS1, MTURN, MTX2, MYCBP2, MYH9, MYO5A, MYO6, MYSM1, NAA15, NACA, NALCN, NAP1L3, NBDY, NBEA,
NBEAL1, NCAM1, NCKAP1, NCOA3, NCOA4, NDUFA9, NDUFB11, NEB, NECTIN1, NEURL4, NFYB, NIN, NIPBL, NNT, NOL4L, NONO, NPTN, NPTX1, NR2C2, NRCAM, NRDC, NRXN1, NSMAF, NUAK1, NUAK2,
NUCKS1, NUP155, NUP160, NWD2, OAS2, ODF2, OGT, OPA1, ORC4, OSBPL8, OSGIN2, OXR1, PABPC4, PAFAH1B1, PAK1, PALLD, PAPSS2, PBRM1, PCBP1, PCDH11Y, PCDH17, PCDH18, PCDH7, PCF11, PCM1,
PCNX2, PDCD5, PDCD6IP, PDK2, PDZD2, PDZD8, PFAS, PGAP1, PIGK, PIK3C2B, PIK3C3, PIK3CB, PITPNM3, PJA1, PKD2, PLAU, PLCB1, PLEKHG2, PLEKHO2, PLSCR1, PLXNA2, PNISR, PNMA2, POLR1C, POLR2C,
POLR2G, POLR3C, POT1, POU3F2, POU3F4, PPFIA1, PPIL4, PPM1D, PPM1E, PPM1L, PPP1R16B, PPP1R21, PPP1R9A, PPP2R1B, PPP2R2A, PPP6C, PRELID1, PRICKLE1, PRKAB2, PRKCB, PRPSAP2, PRRC2C, PSAP, PSMC6, PSMD6,
PTCD3, PTCH1, PTHLH, PTK2, PTK2B, PTK7, PTPN12, PTPRB, PTPRE, PTPRF, PTPRM, PTPRT, PURA, PURB, PWP2, PYROXD1, RAB11FIP1, RAB11FIP2, RAB6B, RABL6, RAD50, RAI1, RALGPS1, RAN, RANGAP1,
RAVER2, RBM6, RCN2, RDH11, RELA, REV1, RGPD8, RGS17, RIMS1, RLF, RNF13, RNF207, RNF213, RNFT2, RRAGD, RRM2, RTKN, RUFY3, RUVBL2, SAMD12, SAMHD1, SANBR, SAR1A, SATB1, SBNO1,
SCN1A, SCN2A, SEC62, SEL1L3, SEMA6A, SEMA7A, SENP6, SEPTIN7, SERPINA1, SERPINE2, SEZ6L, SGCB, SHANK1, SHISA9, SIRPA, SKI, SLAIN2, SLC12A5, SLC16A7, SLC24A2, SLC27A4, SLC30A4, SLC32A1, SLC38A10, SLC39A6,
SLC5A3, SLC5A6, SLC7A11, SLC8A2, SLC9A1, SLC9D1, SLITRK2, SLITRK4, SLTM, SMAP2, SMARCC1, SMC2, SMCR8, SNRNP200, SNURF, SNW1, SOCS4, SOCS5, SORBS1, SPATA6, SPHKAP, SRPK1, SRSF1, SSTR2, STC1,
STK24, STX4, STXBP5, SUCLG1, SUCO, SULT4A1, SV2A, SV2B, SYBU, SYN2, SYNE1, SYNE2, SYNM, SYNRG, TACC1, TACC2, TAF15, TARDBP, TBPL1, TCTN2, TCTN3, TDRD7, TENM1, TENT4A, TERF2IP,
TFDP1, TGFBR1, TLN1, TM7SF3, TM9SF2, TMCC3, TMED2, TMED4, TMEM135, TMEM168, TMEM242, TMEM263, TMSB4X, TMTC2, TMX2-CTNND1, TNPO3, TOP1, TOP1MT, TPI1, TPM3, TPT1, TRAPPC3, TRIM37, TRIO, TRPM6,
TRPM7, TRPS1, TSC22D1, TSHZ1, TSLIG2, TTC17, TTC21B, TTC27, TTLL11, TUBA1A, TUBA1B, TUBGCP4, TUG1, UBE2R2, UBQLN1, UBR4, UBR5, UFSP2, UGCG, UNC79, UQCRQ, UROS, USP7, UTRN, VAPA,
VCAN, VIRMA, VMP1, VPS13A, VPS13B, VPS13C, VPS41, VPS50, VSIR, VSTM2L, WAC, WBP4, WDR17, WDR33, WNK1, XPNPEP3, YBX3, YTHDC2, YWHAE, YWHAH, ZBED6, ZBTB14, ZBTB34, ZBTB37, ZCCHC7,
ZEB2, ZFR, ZHX1-C8orf76, ZHX3, ZMYM3, ZMYM4, ZNF106, ZNF148, ZNF18, ZNF318, ZNF326, ZNF423, ZNF507, ZNF738, ZNFX1, ZZEF1

Targets supported by HITS-CLIP, PAR-CLIP (66):
- ABCG1 (ATP binding cassette subfamily G member 1)
- ACVR1 (activin A receptor type 1)
- AGO2 (argonaute RISC catalytic component 2)
- ARPC2 (actin related protein 2/3 complex subunit 2)
- ATP6V1B2 (ATPase H+ transporting V1 subunit B2)
- BCLAF1 (BCL2 associated transcription factor 1)
- C8orf76 (chromosome 8 open reading frame 76)
- CD59 (CD59 molecule (CD59 blood group))
- CDK17 (cyclin dependent kinase 17)
- CDV3 (CDV3 homolog)
- CHTF8 (chromosome transmission fidelity factor 8)
- CNOT1 (CCR4-NOT transcription complex subunit 1)
- CNOT7 (CCR4-NOT transcription complex subunit 7)
- DCAF16 (DDB1 and CUL4 associated factor 16)
- DEF8 (differentially expressed in FDCP 8 homolog)
- DYRK1A (dual specificity tyrosine phosphorylation regulated kinase 1A)
- EED (embryonic ectoderm development)
- EPRS1 (glutamyl-prolyl-tRNA synthetase 1)
- ETNK1 (ethanolamine kinase 1)
- FNIP1 (folliculin interacting protein 1)
- FUBP1 (far upstream element binding protein 1)
- GFPT1 (glutamine--fructose-6-phosphate transaminase 1)
- GOLPH3 (golgi phosphoprotein 3)
- HECTD1 (HECT domain E3 ubiquitin protein ligase 1)
- HECW2 (HECT, C2 and WW domain containing E3 ubiquitin protein ligase 2)
- HIPK3 (homeodomain interacting protein kinase 3)
- IGF1R (insulin like growth factor 1 receptor)
- IPO7 (importin 7)
- ITGB8 (integrin subunit beta 8)
- JPH1 (junctophilin 1)
- KDM3B (lysine demethylase 3B)
- KMT2A (lysine methyltransferase 2A)
- KPNA3 (karyopherin subunit alpha 3)
- LCOR (ligand dependent nuclear receptor corepressor)
- LRRC8B (leucine rich repeat containing 8 VRAC subunit B)
- MTDH (metadherin)
- MTPN (myotrophin)
- NCOA6 (nuclear receptor coactivator 6)
- NFIB (nuclear factor I B)
- NRBP1 (nuclear receptor binding protein 1)
- NSD1 (nuclear receptor binding SET domain protein 1)
- NUBPL (NUBP iron-sulfur cluster assembly factor, mitochondrial)
- OAZ1 (ornithine decarboxylase antizyme 1)
- PPP1CB (protein phosphatase 1 catalytic subunit beta)
- PRPF40A (pre-mRNA processing factor 40A)
- RANBP9 (RAN binding protein 9)
- RPL35 (ribosomal protein L35)
- RSPRY1 (ring finger and SPRY domain containing 1)
- SASH1 (SAM and SH3 domain containing 1)
- SEC31A (SEC31 homolog A, COPII component)
- SENP5 (SUMO specific peptidase 5)
- SMAD3 (SMAD family member 3)
- SMARCA5 (SNF2 related chromatin remodeling ATPase 5)
- SPTBN1 (spectrin beta, non-erythrocytic 1)
- SREK1 (splicing regulatory glutamic acid and lysine rich protein 1)
- TALDO1 (transaldolase 1)
- TANC2 (tetratricopeptide repeat, ankyrin repeat and coiled-coil containing 2)
- TMCC1 (transmembrane and coiled-coil domain family 1)
- TNPO1 (transportin 1)
- UBR3 (ubiquitin protein ligase E3 component n-recognin 3)
- VEZT (vezatin, adherens junctions transmembrane protein)
- VPS39 (VPS39 subunit of HOPS complex)
- WAPL (WAPL cohesin release factor)
- YWHAG (tyrosine 3-monooxygenase/tryptophan 5-monooxygenase activation protein gamma)
- ZDHHC20 (zDHHC palmitoyltransferase 20)
- ZNF384 (zinc finger protein 384)

Targets supported by PAR-CLIP (425):
ABRAXAS2, ACER3, ACOT9, ACTR3, ADAR, ADD1, ADGRA3, ADRB1, AJUBA, AKAP8L, ALKBH5, ALMS1, ANKRD13C, ANKRD17, ANKRD46, ANKRD49, ANKRD52, ANLN, ANXA4, ARHGAP25, ASAP1, ASZ1, ATF1, ATG9A, ATP11B,
ATP5F1B, ATP6AP2, ATXN7L3, AZI2, B4GALT5, BAZ1B, BBX, BCAS3, BHLHE40, BICC1, BIRC3, BIVM-ERCC5, BRI3BP, BSG, BTBD1, BTBD3, BTG2, BUB3, C5orf15, C6orf120, C6orf47, CAD, CAPZA1, CAPZA2, CASD1,
CASP3, CBX5, CCDC91, CCNB1, CCR5, CDC34, CDCA5, CDR2, CENPF, CENPP, CHURC1, CKAP2, CKS2, CLTC, CMBL, CMTR2, CNKSR3, CNOT3, CNOT6, CNOT9, CNP, COPS2, COX5A, CPNE8, CREB3L2,
CRK, CSNK2A2, CYC1, DCAF7, DCK, DCUN1D4, DDI2, DDX18, DDX23, DDX46, DDX47, DDX55, DENND1A, DHCR7, DHRS3, DHX15, DIS3, DNAJB12, DNAJB4, DSEL, DUSP14, DYNLL1, ECHDC1, ECT2, EDARADD,
EDRF1, EEF2, EGLN1, EIF2S1, EIF3H, EIF3M, EIF4EBP2, ELL2, EP300, EPS15L1, ERO1A, FAM107B, FAM199X, FAM217B, FAR1, FBXL3, FBXO34, FHIP2A, FKTN, FSTL3, FUS, FZD1, FZR1, GAB1, GADD45B,
GALNT3, GAPDH, GAPVD1, GGNBP2, GIN1, GLRX3, GNAS, GNPDA2, GOLT1B, GORASP2, GOSR2, GOT1, GPD2, GPI, GPR156, GPT2, GREB1L, GRPEL1, GSE1, GTF2E1, GTF3A, GZF1, H2AZ1, HASPIN, HAUS2,
HGS, HIVEP1, HMG20A, HNRNPA0, HNRNPH1, HNRNPU, HOMER2, HPS4, HSCB, HSP90AA1, HSPA5, HSPBAP1, ID3, IL6R, INPP5K, IQSEC1, IRAG2, IRAK3, IRS2, ISOC2, JTB, KHSRP, KIF2C, KIN, KLHDC3,
KMT2D, KMT2E, KMT5B, LARGE2, LARP4, LARP4B, LGR4, LINGO4, LOXL2, LRIF1, LRRC40, LUC7L2, LZTS2, MADD, MAGI3, MARCHF8, MAT2A, MBNL1, MCC, MCM4, MCPH1, MDM4, MECOM, MED13L, METTL22,
MIER3, MIS12, MLEC, MRC2, MRPL37, MRPL9, MTF2, MTO1, MYO1D, NAA20, NAA50, NCK1, NDUFAF6, NFYC, NPLOC4, NQO1, NR4A2, NRIP1, NSD3, NUFIP2, NUMA1, NUP188, NUP43, NUP88, OCRL,
OLR1, OPN3, OR51T1, PAK2, PCGF2, PCSK9, PDE4D, PDLIM5, PEBP1, PELP1, PHB1, PHB2, PHF21A, PHF3, PHF6, PIGP, PILRB, PKM, PLCG2, PLCL2, PLEKHF2, POGZ, POLE3, POLK, POLL,
POLR1B, POLR2K, POM121, POU2F2, PPIB, PPP2CB, PPP2R5B, PPP4C, PPTC7, PRC1, PRCP, PRDX3, PRKAA1, PRKCD, PRPF38A, PRRG1, PRSS23, PSMA2, PSMA5, PTBP3, PTGFRN, PTPN14, PUM2, PWWP2A, RAB14,
RAB1A, RAB23, RAB27A, RAB28, RAB2A, RAB30, RABEP1, RAD18, RAD21, RAD23B, RAI14, RALGAPB, RANBP2, RAP2B, RAPGEF2, RASAL2, RASIP1, RBM12, RBM15, RBM22, RBM38, RCHY1, REV3L, RIF1, RIMOC1,
RIPK2, RNF4, RNPEP, RPF1, RPF2, RPL15, RPS19, RPUSD4, RREB1, RTN4, RXRA, SAV1, SCARB1, SDHB, SEC23A, SELENOI, SEPTIN6, SERTAD2, SETX, SF3B4, SFMBT1, SGK1, SH2D4A, SHC1, SHOX2,
SIK1, SIPA1L1, SIX4, SKP2, SLC16A6, SLC25A17, SLC39A1, SMARCE1, SMC4, SMCO4, SNX24, SP1, SRPRA, SSR3, STARD7, STAU1, STK4, STS, STX12, SUN2, SYT1, TAOK1, TARS1, TASOR2, TBR1,
TCF20, TET3, TFAP2E, TFCP2, TIAL1, TLK1, TMCO1, TMED10, TMPO, TNFRSF10B, TOB1, TP73, TPD52, TPD52L2, TPGS2, TRAK2, TRIM16L, TRIM33, TTC12, TTC6, TTLL4, TTLL5, TTPAL, TUBA1C, TULP4,
UBA1, UBALD1, UBAP2L, UBE2D1, UBE2D2, UBE2I, UBE2K, UBE2Q2, UBE2V2, UBE2W, UBN2, URI1, USP48, VAT1, VCP, VPS35, VWCE, WARS2, WASF2, WDHD1, WDR36, WDR76, YAP1, YPEL5, YTHDF1,
ZBP1, ZBTB43, ZC3H4, ZCCHC24, ZKSCAN1, ZMAT2, ZNF107, ZNF134, ZNF146, ZNF175, ZNF207, ZNF211, ZNF223, ZNF317, ZNF43, ZNF468, ZNF532, ZNF544, ZNF548, ZNF561, ZNF680, ZNF699, ZNF728, ZNF805, ZNRD2

microRNA: hsa-miR-876-5p
